# Ras signaling

Organism: Homo sapiens
Source: Harmonizome dataset WikiPathways Pathways 2024
Set type: pathway
Association: protein-pathway associations from curated pathways
Measurement: association by literature curation

Genes (184):
ABL1 ABL2 AFDN AKT1 AKT2 AKT3 ARF6 BAD BCL2L1 BRAP BUB1B-PAK6 CALM1 CALM2 CALM3 CALML3 CALML4 CALML5 CALML6 CDC42 CHUK CSF1R EGFR ELK1 EPHA2 ETS1
ETS2 EXOC2 FASLG FGFR1 FGFR2 FGFR3 FGFR4 FLT1 FLT3 FLT4 FOXO4 GAB1 GAB2 GNB1 GNB2 GNB3 GNB4 GNB5 GNG10 GNG11 GNG12 GNG13 GNG2 GNG3 GNG4
GNG5 GNG7 GNG8 GNGT1 GNGT2 GRB2 GRIN1 GRIN2A GRIN2B HRAS HTR7 IGF1R IKBKB IKBKG INSR JMJD7-PLA2G4B KDR KIT KRAS KSR1 KSR2 LAT MAP2K1 MAP2K2 MAPK1
MAPK10 MAPK3 MAPK8 MAPK9 MET MRAS NF1 NFKB1 NGFR NRAS NTRK1 NTRK2 PAK1 PAK2 PAK3 PAK4 PAK5 PAK6 PDGFRA PDGFRB PIK3CA PIK3CB PIK3CD PIK3R1 PIK3R2
PIK3R3 PLA1A PLA2G10 PLA2G12A PLA2G12B PLA2G1B PLA2G2A PLA2G2C PLA2G2D PLA2G2E PLA2G2F PLA2G3 PLA2G4A PLA2G4B PLA2G4C PLA2G4D PLA2G4E PLA2G4F PLA2G5 PLA2G6 PLAAT3 PLCE1 PLCG1 PLCG2 PLD1
PLD2 PRKACA PRKACB PRKACG PRKCA PRKCB PRKCG PTPN11 RAB5A RAB5B RAB5C RAC1 RAC2 RAC3 RAF1 RALA RALB RALBP1 RALGDS RAP1A RAP1B RAPGEF5 RASA1 RASA2 RASA3
RASA4 RASA4B RASAL1 RASAL2 RASAL3 RASGRF1 RASGRF2 RASGRP1 RASGRP2 RASGRP3 RASGRP4 RASSF1 RASSF5 REL RELA RGL1 RGL2 RHOA RIN1 RRAS RRAS2 SHC1 SHC2 SHC3 SHC4
SHOC2 SOS1 SOS2 STK4 SYNGAP1 TEK TIAM1 TTBK1 ZAP70

Link: https://www.wikipathways.org/pathways/WP4223.html
